# PMC6101942-elife-35786-supp4.xlsx-NMP-NC D6 VS NMPs-down-Unnamed 0

Organism: Homo sapiens
Source: Enrichr library Rummagene signatures
Set type: gene sets mined from supplementary tables of open-access papers
Resource: https://rummagene.com/

Labelled down (89):
PIPOX, PCSK1, GLDC, RGS6, EPCAM, KIF5A, MYO5B, LRAT, CDH10, PLA2G2A, DAZ1, SLC7A8, GBX2, KRT19, DAZL, TUNAR, FABP3, PRICKLE1, HES3, CDH23, GDPD2, ESRP1, LSR, F2RL1, HOXB1,
APELA, IRS4, USP44, DMKN, PRSS8, NRXN3, CD9, PRMT8, OLFM1, TSTD1, DAZ3, KRT18, POU5F1B, SEMA3E, FGF17, NTRK3, NMU, NMRK2, SCGB3A2, GALNT17, MIXL1, SLC38A5, WNT5B, ROR2, FZD10,
ST8SIA3, RNF43, CNMD, MBNL3, TBXT, FERMT1, MFAP4, RAB25, DAZ2, HOXA1, CABLES1, SORL1, DAZ4, HTR1D, CYP2S1, VAT1L, NKX1-2, BCL11A, LRRN1, CLDN6, PRKG1, LARGE2, ADAMTS19, KLHL4, PODXL,
SEL1L3, WNT8A, MAL2, POU5F1, NKD1, GRB14, ZIC3, PAX2, FST, TRPM3, MANSC1, TCN2, ATP8A2, BST2

Study: PMC6101942
